Organism: Canis lupus familiaris
Source: Gene Ontology annotations
Aspect: biological process
Evidence codes: IEA electronic annotation

Genes annotated directly (3):
- Canis lupus familiaris (dog) U2 spliceosomal RNA (ENSCAFG00030024001.1, ENSCAFG00040018030.1, ENSCAFG00845015976.1): involved in, IEA
- LOC119864825 (U2 spliceosomal RNA): involved in, IEA
- LOC119873509 (U2 spliceosomal RNA): involved in, IEA

Complexes and other annotated entities (7):
- familiaris (dog) lncRNA (ENSCAFG00000047996.2, ENSCAFG00845023358.1): involved in, IEA
- familiaris (dog) miRNA (ENSCAFG00000055043.1, ENSCAFG00845025378.1): involved in, IEA
- familiaris (dog) miRNA (ENSCAFG00000058303.1, ENSCAFG00845004872.1): involved in, IEA
- familiaris (dog) U2 spliceosomal RNA (ENSCAFG00030004818.1): involved in, IEA
- familiaris (dog) U2 spliceosomal RNA (ENSCAFG00030004963.1): involved in, IEA
- familiaris (dog) U2 spliceosomal RNA (ENSCAFG00040009431.1): involved in, IEA
- familiaris (dog) U2 spliceosomal RNA (ENSCAFG00040014088.1): involved in, IEA

GO term: mRNA branch site recognition
Recognition of the pre-mRNA branch site sequence by components of the assembling spliceosome.
Identifier: GO:0000348
Synonyms: nuclear mRNA branch site recognition
Parent terms: is a protein-RNA complex assembly; part of spliceosomal complex assembly
